Organism: Xenopus tropicalis
Source: Gene Ontology annotations
Aspect: biological process
Evidence codes: IBA biological aspect of ancestor; IEA electronic annotation

Genes annotated directly (5):
- LOC116411534: acts upstream of or within, IEA | involved in, IBA
- rbp: involved in, IBA
- slc52a3: acts upstream of or within, IEA | involved in, IBA
- slc52a1: acts upstream of or within, IEA | involved in, IBA
- rtbdn (retbindin): involved in, IBA

GO term: riboflavin transport
The directed movement of riboflavin into, out of or within a cell, or between cells, by means of some agent such as a transporter or pore. Riboflavin (vitamin B2) is a water-soluble B-complex vitamin, converted in the cell to FMN and FAD, cofactors required for the function of flavoproteins.
Identifier: GO:0032218
Parent terms: is a vitamin transport; is a nitrogen compound transport
